Organism: Homo sapiens
Source: DoRothEA
Confidence scale: A (highest, curated) to E (lowest, predicted from motifs or co-expression)

Confidence A, negative mode of regulation (1):
MYC

Confidence A, positive mode of regulation (146):
ABCB1, ABCC1, ACACA, ACACB, ACE, ADH1B, AEBP1, AFP, AGT, AGXT, ALB, ALOX5AP, APBB1IP, APOA1, APOB, APOC3, BCL2, C8orf76, CCNB1, CCND1, CCNE1, CDH13, CDK2, CDKN1A, CES1,
CETP, CFTR, COMT, CPS1, CREB1, CRMP1, CSF1, CSF3R, CSN2, CSRP1, CXCL8, CXCR2, CYP3A4, CYP3A7, DEFA3, E2F2, E2F3, EDN1, EHHADH, ELANE, ELN, ENPP3, EPO, EPX, F3,
F9, FAS, FASN, FGA, FGL2, FN1, FOXA2, GADD45A, GAPDH, GDNF, GLS2, GPX4, GSK3A, GSK3B, GUCY2C, HAMP, HMGB1, HNF4A, HOMER3, HP, HPX, HSD17B11, HSPA4, ICAM1, ID1,
IGF1, IGF2, IGFBP1, IL10, IL12B, IL1A, IL3, IL4, IL5, IL6, INSR, IRS1, ITGA2, ITGAL, ITGAX, ITGB2, KAT7, KCNH8, KCNMA1, LBP, LDLR, LEP, LIPC, LTF, MAD1L1,
MAT2A, MME, MMP11, MSR1, MYBL1, NFYA, NFYC, NR5A1, PCK1, PCK2, PCNA, PER2, PPARG, PTGS2, RB1, RNASE2, S100A9, SAA1, SCD, SERPINC1, SFTPD, SLC10A1, SLC9A1, SMYD2, SOCS3,
SOD1, SP1, SPI1, SPIDR, SPP1, SREBF1, SREBF2, STAR, STAT3, TF, THOC1, TIMP2, TK1, TNFAIP3, TNFRSF1A, TOP2A, TSC22D3, UBE2L3, UHRF1, VLDLR, XDH

Transcription factor: CEBPA (CCAAT enhancer binding protein alpha)
